Organism: Xenopus tropicalis
Source: Alliance of Genome Resources disease annotations
Evidence codes: IEA electronic annotation

Associated genes (1):
- bpgm (bisphosphoglycerate mutase): implicated via orthology, IEA based on BPGM (Hsa)

Disease: familial erythrocytosis 8
A primary polycythemia characterized by erythrocytosis and in some cases hemolytic anemia that has material basis in homozygous or compound heterozygous mutation in the BPGM gene on chromosome 7q33.
Identifier: DOID:0111630
Synonyms: Bisphosphoglycerate Mutase Deficiency; BISPHOSPHOGLYCEROMUTASE DEFICIENCY; BPGM DEFICIENCY; DEFICIENCY OF BISPHOSPHOGLYCERATE MUTASE; diphosphoglycerate mutase deficiency of erythrocyte; DPGM deficiency
Parent terms: is a primary polycythemia; is a inherited metabolic disorder
